# NONHSAG029691

Organism: Homo sapiens
Source: miEAA, NPInter mature

microRNAs (10):
- hsa-miR-144-3p
- hsa-miR-200b-5p
- hsa-miR-200c-3p
- hsa-miR-27b-3p
- hsa-miR-340-5p
- hsa-miR-342-3p
- hsa-miR-374a-3p
- hsa-miR-374b-3p
- hsa-miR-410-3p
- hsa-miR-429
